Organism: Homo sapiens
Source: Harmonizome dataset HPO Gene-Disease Associations
Set type: phenotype
Association: gene-phenotype associations by mapping disease genes to disease phenotypes
Measurement: association by data aggregation

Genes (8):
- APOE (apolipoprotein E)
- APP (amyloid beta precursor protein)
- MAPT (microtubule associated protein tau)
- NPC1 (NPC intracellular cholesterol transporter 1)
- NPC2 (NPC intracellular cholesterol transporter 2)
- PLA2G6 (phospholipase A2 group VI)
- PRNP (prion protein (Kanno blood group))
- PSEN1 (presenilin 1)

Gene list: neurofibrillary tangles
Pathological protein aggregates formed by hyperphosphorylation of a microtubule-associated protein known as tau, causing it to aggregate in an insoluble form. (Human Phenotype Ontology, HP_0002185)
Link: http://compbio.charite.de/hpoweb/showterm?id=HP:0002185
